Organism: Canis lupus familiaris
Source: Gene Ontology annotations
Aspect: biological process
Evidence codes: IEA electronic annotation

Genes annotated directly (3):
- DDC (dopa decarboxylase): involved in, IEA
- TPH2 (tryptophan hydroxylase 2): involved in, IEA
- TPH1 (tryptophan hydroxylase 1): involved in, IEA

GO term: serotonin biosynthetic process
The chemical reactions and pathways resulting in the formation of serotonin (5-hydroxytryptamine), a monoamine neurotransmitter occurring in the peripheral and central nervous systems, also having hormonal properties.
Identifier: GO:0042427
Synonyms: serotonin anabolism; serotonin biosynthesis; serotonin formation; serotonin synthesis
Parent terms: is a serotonin metabolic process; is a indole-containing compound biosynthetic process; is a phenol-containing compound biosynthetic process; is a primary amino compound biosynthetic process
